# histone H3K9me2/H3K9me3 demethylase activity

Organism: Drosophila melanogaster
Source: Gene Ontology annotations
Aspect: molecular function
Evidence codes: IDA direct assay; IEA electronic annotation; IMP mutant phenotype

Catalysis of the removal of a methyl group from a tri or a dimethyl-lysine residue at position 9 of the histone H3 protein. This is a dioxygenase reaction that is dependent on Fe(II) and 2-oxoglutarate.

Genes annotated directly (2):
- Kdm4A (Lysine demethylase 4A): enables, IMP PMID:18375980; IEA
- Kdm4B (Lysine demethylase 4B): enables, IMP PMID:18375980; IDA PMID:19061644; IEA

Identifier: GO:0140684
Synonyms: histone H3-tri/dimethyl-lysine-9 demethylase activity
Parent terms: is a 2-oxoglutarate-dependent dioxygenase activity; is a histone H3K9 demethylase activity
